retinal binding
Homo sapiens, Harmonizome dataset GO Molecular Function Annotations 2025

Interacting selectively and non-covalently with retinal, one of the forms of vitamin A. Retinal plays an important role in the visual process in most vertebrates, combining with opsins to form visual pigments in the retina. (Gene Ontology, GO_0016918)

Link: http://amigo.geneontology.org/amigo/term/GO:0016918
Set type: molecular function
Association: gene-molecular function associations from curated gene annotations
Measurement: association by literature curation

Genes (9):
- ABCA4 (ATP binding cassette subfamily A member 4)
- ADH7 (alcohol dehydrogenase 7 (class IV), mu or sigma polypeptide)
- ALDH1A2 (aldehyde dehydrogenase 1 family member A2)
- CYP27C1 (cytochrome P450 family 27 subfamily C member 1)
- CYP2W1 (cytochrome P450 family 2 subfamily W member 1)
- OPN3 (opsin 3)
- OPN4 (opsin 4)
- OPN5 (opsin 5)
- RHOD (ras homolog family member D)
